Organism: Homo sapiens
Source: ENCORI (starBase), predicted sites supported by Argonaute CLIP-seq

Targets (1449):
STX12, AURKA, GXYLT1, CCDC47, ING5, SPECC1L-ADORA2A, SORBS1, PARM1, RTTN, TUSC2, SLC6A6, EEA1, SLC6A8, PLA2G3, HIPK1, PHF6, HEATR5B, PLPPR4, COL12A1, KHNYN, CNTRL, CTBP1, LARP1, RP2, PALD1,
BRMS1L, ZNF275, RANBP2, FGFR3, TMEM245, LRRC58, ADAM9, C9orf72, RACGAP1, SEPTIN8, NEMP1, LIFR, LGR4, SCD, LAMC1, PWWP2A, TIMM17B, APH1A, GANAB, RPL27A, DIMT1, ZNF354B, TRIM32, DNAJC27, KIAA0319L,
MFNG, NTN4, ABT1, SEPTIN11, RGMB, IDH1, HELB, PLEKHA2, UBN2, SLC16A13, HOXB8, NFAT5, KLHL15, STEAP3, SNX19, AVPI1, NME6, NUP58, ACTR1A, PORCN, AC048338.1, UBE4B, HP1BP3, PBX1, MTMR12,
TATDN2, IGF1R, ATP2B3, INSR, TRAPPC10, EIF3F, MCCC2, KDELR2, PINK1, GATA6, STRN, BCL2L2-PABPN1, KLHL23, RANBP10, NHLRC3, XIAP, UTRN, COL1A2, CSRNP3, SGPP1, ZNF689, SCN2B, ZNF10, USP53, RIOK3,
BZW2, DUSP16, GPD2, TMOD3, BLTP3A, EML1, NDST2, TMTC3, KDM5A, NUAK2, TGFBR2, CTDSP2, IL10RB, RBM25, TTL, TRABD, MLF2, EEF2K, SERPINE1, SEPTIN2, CADM4, MAPK1, TSPAN3, ZNF862, SRL,
TJP1, ERO1A, BAHD1, CDK19, ZSCAN12, SUOX, RALB, SHMT2, SNX1, TMTC1, CD81, RPS15, P2RY1, PSKH1, RAP1GAP2, RCC2, LCP1, DCAF12, ANKS1A, BAK1, FKTN, DCUN1D1, FBXO45, HSPA9, SF3A1,
SLC16A14, ZNF697, PEAK1, AFF4, FZD5, STIMATE, PLSCR3, MTERF1, SVIL, SLC66A1, KLF9, DUSP5, TMEM138, GAB1, SELENON, SIKE1, FYRD1, ERI2, AZIN1, CREBL2, RELL1, MAPK8, GDAP2, DEDD, ABLIM1,
PHACTR4, B3GNT5, CRKL, EEIG1, PSENEN, YY1, LRIG2, CHST3, PTPN9, PLPP6, WAC, SLC48A1, ELOVL4, ERBB2, PRKAR1A, CDC50B, MARCKS, AFDN, CDK4, TRIM65, G3BP2, PLEKHH1, C6orf120, ZNF473, QKI,
PRP4K, BBS10, TMPPE, GTF2A1, RPS23, DMTF1, MIDN, VCL, TMEM184B, SLC1A2, CCDC126, LARP4, ULK2, TIMM23, UBXN8, ITGB8, MINDY1, MGAT4A, SLF2, PTP4A1, ADGRG1, SH2B3, EDN1, CDC7, ZNF33A,
RASGRP1, NCDN, RNMT, PCBP4, ELK4, LTN1, BIRC3, NAV1, SEC14L1, HOXA7, SLC45A4, XRCC5, PSMG2, ONECUT2, ZNF281, FAM222B, MTUS1, FBXO21, RNF114, LSM11, RDH10, STEAP2, RASL11B, TOR1AIP2, ANP32E,
KMT5A, AL135905.2, PALLD, CYP2U1, FNIP1, UBE2D3, ST3GAL2, SMCR8, CS, PTPRD, HECTD4, PMF1, ZNF670, C1orf115, MARCKSL1, ERGIC1, PGM2L1, COL6A2, LRRC40, RAMAC, SLC25A24, AMFR, BCL11A, SMAD4, SPRING1,
USP38, TRAK1, C2orf68, SERTAD2, E2F2, CDK8, CLP1, GTPBP2, CPSF1, TMEM64, RNF38, RCAN1, ALDH1L2, CEMIP, NSD2, CCR7, ADAMTS5, CPOX, CDK12, HNRNPUL1, WDR41, ZBTB39, SLC9A6, GEMIN7, ZNF518A,
DICER1, HELZ, SEMA3D, UBE2K, ST3GAL4, SURF4, TSPYL2, ELMOD2, ADIPOR2, LIX1L, PDCD4, OLR1, TRIM71, TEAD3, PFKL, ABCC5, PATL1, WDR73, RAB10, ALG9, CLDN12, AURKB, ZRANB2, PNPLA3, CDC25B,
POLR3A, HIF1AN, FAM234B, MAPK11, LAPTM4B, TBPL1, SLC25A40, EOGT, KBTBD8, PRKAA2, EIF2AK1, SSR1, LRRC10, TXNRD1, SFMBT1, AMPD3, MRPS25, SP100, CAMKV, UBE2T, TAF4, FBXO41, MALT1, ZNF202, ABI2,
MIER1, RDX, MTMR14, SEC24A, TMEM143, CRIM1, ARHGAP8, KIF5B, ZNF507, GALC, LPIN2, ZNF710, CASP3, SEC31A, HOXC10, CBL, YIPF5, DNAJB9, HECW2, SLC12A9, FGD1, ARHGAP28, TNFRSF1B, PSD3, PRTG,
SOCS5, WASF3, MAP3K2, COL3A1, ATXN1, TRIP10, AP1S1, ZNF197, SFSWAP, CBX5, AMMECR1L, COL1A1, UCHL5, SPIN1, WASF2, CEP350, FXR1, LMLN, DOC2A, VPS33A, PPP1R16B, IFNLR1, TTLL7, PDE4A, PDGFRB,
MMP2, CDR2, YIPF6, RAB40C, PPM1H, KRT8, DMPK, SLC38A1, SAMD12, MBNL1, LAMTOR5, MSI1, ZCCHC24, DDHD1, NR6A1, BGN, RAD9A, NABP2, ENTPD4, CHUK, SNX17, GEMIN5, NFKBIA, DOCK5, CHST10,
DARS2, AKAP11, RFC1, ZNF343, SYNCRIP, ULK3, BRF2, RPP14, ZFYVE16, CLCN5, RHPN2, SREK1IP1, ZFYVE26, GGA3, RAB3GAP2, ABCC10, SH3GLB1, HOXC8, LIMD2, PXMP4, COL24A1, NAT14, TSPYL1, G3BP1, ADAR,
CLNS1A, SOWAHA, POLR1B, PIGU, AKIRIN2, ACVR1B, DESI2, STX3, GYG2, DTNA, POLR2D, XPNPEP3, ANXA1, PRPF38B, SP4, GLUL, PLXND1, APEX2, VCF1, SMIM3, RANBP17, RAB29, ZCCHC9, RIMOC1, ILRUN,
ZNF331, ATP2A2, DMTN, PRKCH, ITPRID2, ZNF512B, SLC4A7, HIC1, IGF2BP1, FERRY3, BMPR2, CAP1, TBX5, MAP4K3, FBXL19, C5orf22, S100PBP, FOXK2, WDFY3, LRRC20, SPPL2A, NUP160, PHF8, C8orf58, VSNL1,
TAOK1, TLNRD1, SDCBP, SYNPO, ITPRIPL2, CCDC174, SEPTIN7, TMEM87A, STMP1, CXCL1, SNX4, CDC42SE1, RARS1, SLC20A1, FOXJ3, HOXC11, DENND4B, TRPC3, RRM2, GOSR2, PRMT1, NPEPPS, RBM12B, CDIPT, SIRAL2,
RASSF8, FZD3, PLEC, PITHD1, PFKFB3, CDV3, MBNL2, SNTB2, PGRMC1, TMEM256-PLSCR3, TRIQK, SLK, NQO1, FNDC3A, ATP13A2, PIGA, MED12, CEMIP2, THEM6, ACTB, MMS22L, CHTF8, ENTREP3, SEC14L5, OVCA2,
DMD, HTD2, ARID3B, NME4, BLOC1S1, HOXA1, AEN, LPP, OSMR, H2AZ2, FAM120C, R3HDM4, CELSR3, AKAP13, AC048338.2, CDCA7L, MED10, PDE4DIP, GPATCH8, RASA2, PDLIM7, PRPF8, TPP1, EDA2R, ITGAV,
PSMD11, ATP5MJ, CDYL, LPAR3, IQANK1, TARBP2, ABHD2, DCDC2, MPDZ, RPUSD3, ABI1, LRIG3, SNX11, ERG28, GIT2, ZBTB5, BCL2L12, RUFY3, ATG4A, KLHL8, IGFBP3, COPG1, MYDGF, CD80, PTGR1,
PREPL, TTYH3, CCL22, COL5A2, ATP6V1C1, PAFAH1B2, PDXK, CCDC25, TNRC6A, FKBP14, FAM43A, CKAP2, ZNF28, EMC10, FAM219A, TGFB1I1, XK, QARS1, UFM1, ITM2B, FKBP10, KCTD21, DCLK1, CPE, DDX6,
ERGIC2, RNF20, IGDCC4, NECTIN1, SLC1A4, TTLL4, EFHD2, OTUD6B, ATP2B1, CTPS1, PTPRU, SIRT5, BPNT2, SPPL2B, AUH, PPP4C, ISYNA1, H3-3B, CHMP1B, LIN28B, IGF2BP2, PBX3, ARHGAP20, LZTS3, UGCG,
ATP6V1A, SNX16, ADAT1, MTAP, KIAA1549L, BTN2A1, AMOT, CELF2, ANKFY1, SYT9, NXPE3, YWHAZ, XPO4, PLXNA2, OGG1, TUBGCP4, C4orf46, TFPI, TRIM13, SNX24, NOL4L, KPNA4, ACLY, TOB2, ZNF207,
MECP2, MAST4, SLC35D2, BASP1, AMPD2, VMP1, NUP98, LMBRD2, RFX6, HOXB6, ZNF516, PLN, PGAP3, GFM1, LPCAT1, PRR5-ARHGAP8, ABL2, SHOC2, EHF, GPX8, MATCAP1, PRKAB2, RETREG3, TSC1, PRRG1,
TP53, PLEKHG4, ORC6, RBM8A, ACER2, PPTC7, ESRP2, FBXL12, THSD8, E2F3, BACH1, C18orf21, PRUNE2, ZSCAN25, BZW1, CTNS, DEF8, CAPZA1, FNIP2, NR4A2, PGR, FHIP1A, UBA1, SAMD4B, SLC71A2,
MIDEAS, POU2F1, PPIA, TES, PARP9, FBXW2, RBM19, PNP, EPB41L4B, CTNND1, STAT2, GRPEL2, SLC5A3, SEC22C, PSME4, GPR137, CDH1, LOXL2, SRRT, IRF4, SLC12A2, PNO1, C18orf54, DKK3, IRS2,
PDCL, API5, L1CAM, RDH11, ACTL6A, LDB3, GALNT7, TERF1, PRKACB, RBFOX2, POM121C, SOX13, TGFBR3, ATP10D, HS2ST1, PRRX1, TRIM2, TBKBP1, CHM, TBL1XR1, LRRC23, POLR3D, KREMEN1, BCORL1, CDK16,
MED28, TMPRSS2, ACVR2B, SETD7, UBQLN2, DIAPH2, USP25, MED1, PIP5K1A, TMOD2, EIF4G2, DLST, CD200R1, STK40, CANT1, POLR2M, BLOC1S2, DYRK2, TEX261, IQCJ-SCHIP1, C2CD2, ZC3HAV1, E2F7, SH3PXD2A, DDI2,
POFUT4, KATNAL1, NUP155, ZNF462, DORIP1, SAXO6, ADM2, FKBP15, GATM, DTX2, CDC50A, TMEM230, ARL4D, E2F6, EIF4EBP2, ARPP19, GRK3, BEGAIN, TNFRSF10B, PTCHD1, ERRFI1, TCF4, GAS7, YWHAB, C19orf47,
ARMCX1, FGD6, MAGT1, RTKN, GUCY1A1, CPD, WIPF1, CDKN1B, HOMEZ, GMPR2, HMGA2, RAD23B, ZNF652, PDP2, SPINDOC, SEMA4C, GOLGA5, IQCB1, ZNF592, CPNE1, AJUBA, PHLDA1, SLC25A44, PPP2R2A, TRPM4,
YLPM1, SUCO, SYT4, AC022400.5, STAT3, SMARCC1, CACFD1, CHST14, WDR37, TRIM41, B4GALT1, APBB3, POLE, CDC25A, ANKRD49, TWF1, HOXA5, SLC25A37, FANCI, HOXB4, BLOC1S6, LYSMD3, KDM7A, UFL1, ZNF704,
RLIG1, TMEM181, PPARA, FAM241A, CCPG1, ZBTB26, AL451062.2, TMEM38B, RAPGEF5, PEG10, AL160269.1, ZSWIM1, NRAS, FOXRED1, PDE7B, ZBTB34, LRRC17, ATP6V1F, FAXC, ITPKB, EFCAB14, GJC1, PTCD1, LCOR, GLG1,
MRPL19, ZBTB6, ZMYND11, AGFG1, SERP1, SLC60A2, BCAM, TUG1, ZBTB10, AC244197.3, ZSWIM6, CACNA2D1, HIP1, STARD13, CCND2, PDE12, UBXN2B, FOXRED2, KRAS, ABCG2, AGO1, PPP1R2, RBM15B, SYNJ2BP, ZFX,
SNRNP200, MAPK6, FUT8, CTSD, E2F5, MARS2, FASN, USP24, TMEM201, MYO19, PLCB2, INO80E, TNFSF10, NUBP2, NRXN1, SEC24D, SMARCAD1, SDC1, ZNF24, LBR, GGA2, ZFR, TET3, XPO6, FIGNL2,
NR2F6, GNPTAB, TP53INP2, TXLNA, OSBPL1A, SPECC1L, ACTC1, METTL17, FAM168B, ITGA2, SLC49A4, LHPP, HMG20A, PRMT2IP, FEM1A, GNG5, KCTD10, LYSMD2, RBM26, PNKD, XPNPEP1, ATF6, HOXB7, OXA1L, CBFA2T3,
LNPK, EEIG2, MAL2, CALM3, EXOC5, PLSCR4, SMUG1, PITX1, LDOC1, FN1, PLEKHA8, PTCHD4, BEX4, SENP1, SUFU, NHLRC2, SOS1, BRCA1, HOXD1, CYSTM1, CCSAP, EDA, LMO7, UQCC4, HSP90AA1,
RALY, HDLBP, SLC31A1, SARAF, GATAD2B, SDE2, CEP120, KDM4A, ATPAF1, GPR107, VTA1, MTF2, ZCCHC14, ADRB1, NKX3-2, SMAP2, DCAF7, CERS2, SEMA3A, ABHD14B, AC012213.5, RNFT1, CLDN1, RMI2, KMT2C,
CCL7, MAML3, PPIP5K2, DPH1, TRRAP, MSMO1, SDC3, MTNAP1, ACP3, ARRDC4, FBXO44, C1QL3, PFN2, BACE2, PIEZO1, THY1, ENSA, GOLGA7, SPTSSA, PRPS1, PRELID2, ZNF587, DDX19A, CALCOCO2, GPCPD1,
RTL8A, RICTOR, ZNF623, DCP2, GORASP1, PRDM2, XYLT2, EI24, MIEF1, CCNJ, LANCL1, SRSF5, ATOSB, CLSTN1, EXOC8, BBX, DIABLO, ABL1, RHEB, NKX3-1, DERPC, ILF3, KLHL42, SNTG1, CRY2,
NEU3, TRAM2, BCAT1, TJAP1, PAIP2B, XRN1, CHD4, DDX19B, STOX2, GPALPP1, VEZT, EIF4E2, INTS2, JOSD1, FBN1, CSDE1, WDR82, HOXD8, IFT80, PHF19, KLHL12, AXL, SNAPIN, NKIRAS2, ATP11C,
SMC3, TK2, EPC2, AP3M1, MAP3K21, CMTM6, ADAM15, ZNF740, GLIPR1, PDE2A, SMAD6, CHD9, SSRP1, RGS16, TNFSF9, SMCHD1, GPAT3, SOCS1, ACER3, HABP4, PARD6B, COPZ1, UHMK1, PLIN2, TMEM43,
TMEM168, TSPAN18, ZCCHC3, MYBL1, ERCC6, POLR3G, MRTFA, COPS7B, PAQR3, ICMT, FLI1, PHF3, NAP1L1, TMEM161B, SMAD5, PRSS12, DDX18, MED13, PDE4B, CAPZA2, PLD3, UBE2G2, FIGN, SLC25A32, HSD3B7,
CCT2, LONP2, ZKSCAN1, IGSF3, DNAJC5, KCNJ11, GOLT1B, MAPK1IP1L, RAD18, ANKRD52, GAN, PUDP, GNA12, RMDN3, USP22, FASTK, NCOA3, NOL10, XKR8, RPRD2, ZNF609, AP001931.2, PLXNA1, SUV39H1, RNF7,
SOBP, PCGF5, RASSF3, MAP3K1, MIB1, CASK, RPS27A, PLAGL2, PPP1R15B, PRLR, SCHIP1, RAB11FIP4, TP53INP1, KCNJ10, HELLS, WASL, TANC2, GOLGA3, CDIN1, TMEM167A, GFOD1, PRSS22, DCTN4, PEX11B, ATP6V1B2,
HOXB13, CAPN7, RFWD3, SOX12, LAMA4, AC012184.2, HMGA1, MKLN1, RTL8C, PRR13, TK1, PTTG1IP, SCAMP1, SERPINB9, C9orf152, FADS2, SFT2D3, FAM135A, DSTYK, NEDD4L, DDN, MTURN, CDK6, DFFA, CHD8,
DUSP2, VPS25, TPD52L2, GALNT1, MAFG, REPIN1, PHC3, PGAP2, ERLIN2, TWF2, LCLAT1, ETNK1, SMURF1, CPA4, YOD1, PACRGL, UNC119B, PCTP, HAS2, CSTF2T, PSMB2, RASL10B, DPY19L1, CALD1, BCL7A,
BTG2, SMPD1, DNM3, DIXDC1, MSN, HOXA9, SSH1, NRARP, CREB3L2, SETX, RPH3A, JMY, EPS15, FAS, EHD1, TEAD1, TBC1D12, HSPB7, CDKN1A, C3orf38, SPEN, CDC34, NLK, KCTD2, TMED5,
MAP4K4, CDCA8, RIOX1, ZNF566, AGPAT5, DLGAP1, MYCL, MAP3K11, PTK2, FMNL3, KCNC4, PRKCI, CALM1, EIF4A2, ADRB2, NAV2, GID4, VPS37D, EPAS1, NR2C2, TBC1D13, RBM38, DGCR8, CPEB3, ATP2B4,
DCAF15, BIRC6, RPL35A, SLC36A1, OARD1, SLC6A1, TGFBR1, PUS7L, ARPC2, ZFHX4, ACP1, RNASEH2A, YWHAE, HSPG2, EDEM3, EPB41L2, PLEKHG6, ALG8, ULBP2, SOX11, ZNF644, S1PR1, CCNT2, SP3, PDCD7,
KCNJ2, ROCK1, IGF2BP3, ELF4, DUSP4, SOCS4, NIPA1, FZD4, GIT1, ARID5B, LIPH, GTPBP3, EIF4B, EIF1AX, C3orf52, GNL3L, OSBPL8, SMARCA1, PKM, PABPN1, ARHGAP29, NSD1, NKIRAS1, LASP1, CLIC4,
TNKS, SYNPO2L, NKAPD1, TMEM121B, JCAD, HIC2, OPA3, SLAMF6, FBXO27, SLC2A12, ZNF200, SH3BGRL, IDS, FXYD5, OPA1, ZFHX2, INO80D, EPN2, CNP, INTS6L, SCAMP5, ZBTB24, SRP9, CHIC1, PDGFB,
PLEKHA3, ZNRF3, WDFY1, SMG7, ZNF792, CHD3, NARS1, ASB6, SRD5A1, TMX1, SIN3A, OTX1, CTPS2, AHCTF1, ZNF280B, MLYCD, DERL2, AAK1, ATP1A2, FOXK1, RPP25L, ZNF211, SLC5A6, UBXN7, RLIM,
ANKRD46, ZMYM3, USP46, MRPL34, DNAJC10, ESPL1, EPHA7, ACAP2, HAND1, BRAP, WDFY2, PPP2R5D, CD59, ARFGEF1, SLC30A6, MBNL3, C19orf53, BTF3L4, PDPK1, ZNF341, SLC7A11, VGLL3, INPP5B, AHR, MEF2D,
MTDH, SH3PXD2B, HOOK1, RRP1B, DIP2A, SMC1A, GTPBP1, TIMM10B, TNFAIP3, LRRC59, LNPEP, STX16, POLDIP3, SRD5A3, PANK2, IGDCC3, CCDC71L, SLC35A2, PARS2, MARCHF7, CBX2, KMT2D, MARS1, IPO5

microRNA: hsa-miR-196b-5p
